Organism: Homo sapiens
Source: miEAA, NPInter mature

microRNAs (25):
hsa-miR-105-3p, hsa-miR-1202, hsa-miR-1226-3p, hsa-miR-15a-3p, hsa-miR-15b-3p, hsa-miR-16-1-3p, hsa-miR-182-3p, hsa-miR-195-3p, hsa-miR-196a-3p, hsa-miR-2110, hsa-miR-2114-3p, hsa-miR-3139, hsa-miR-3142, hsa-miR-330-3p, hsa-miR-338-3p, hsa-miR-424-3p, hsa-miR-4310, hsa-miR-4312, hsa-miR-497-3p, hsa-miR-578, hsa-miR-596, hsa-miR-623, hsa-miR-634, hsa-miR-890, hsa-miR-944

microRNA set: MRRF
